fibroxanthoma
Homo sapiens, Harmonizome dataset GeneRIF Biological Term Annotations

Set type: biological term
Association: gene-biological term associations from literature-supported statements describing functions of genes
Measurement: association by literature curation

Genes (8):
CD163, PDPN, CD99, FLI1, MME, KIT, PSIP1, GADD45A
